GO term: myeloid dendritic cell activation
Species: Canis lupus familiaris
Database: Gene Ontology annotations
Description: The change in morphology and behavior of a dendritic cell resulting from exposure to a cytokine, chemokine, cellular ligand, or soluble factor.
Identifier: GO:0001773
Parent terms: is a myeloid leukocyte activation
Child terms with annotated genes: myeloid dendritic cell activation involved in immune response (3); myeloid dendritic cell differentiation (6)
Aspect: biological process
Evidence codes: IEA electronic annotation

Genes annotated directly (1):
- PYCARD (PYD and CARD domain containing): involved in, IEA

Further genes annotated to more specific terms (8):
BATF, BATF3, CAMK4, CSF2, DCSTAMP, DHRS2, DOCK2, SLAMF1
